Gene list: PMC3240668__F6
Species: Homo sapiens
Database: Harmonizome dataset PFOCR Pathway Figure Associations 2024
Description: Fibronectin - c-Myc network (Pathway Figure Optical Character Recognition, )
Study: PMC3240668
Link: https://pfocr.wikipathways.org/figures/PMC3240668__F6.html
Set type: pathway
Association: protein-pathway associations extracted from figures in published literature
Measurement: association by literature curation

Genes (41):
- RPS19 (ribosomal protein S19)
- SHE (Src homology 2 domain containing E)
- MSN (moesin)
- CTNNB1 (catenin beta 1)
- CAT (catalase)
- H2AX (H2A.X variant histone)
- E4F1 (E4F transcription factor 1)
- ELK1 (ETS transcription factor ELK1)
- RPS20 (ribosomal protein S20)
- APC (APC regulator of Wnt signaling pathway)
- ENO1 (enolase 1)
- PSMC4 (proteasome 26S subunit, ATPase 4)
- ABCB10 (ATP binding cassette subfamily B member 10)
- OAS2 (2'-5'-oligoadenylate synthetase 2)
- TINAG (tubulointerstitial nephritis antigen)
- NPC2 (NPC intracellular cholesterol transporter 2)
- TRAP1 (TNF receptor associated protein 1)
- ILK (integrin linked kinase)
- SRC (SRC proto-oncogene, non-receptor tyrosine kinase)
- MTA1 (metastasis associated 1)
- RPL12 (ribosomal protein L12)
- MNT (MAX network transcriptional repressor)
- RPL4 (ribosomal protein L4)
- KLF6 (KLF transcription factor 6)
- VEGFA (vascular endothelial growth factor A)
- ACTA2 (actin alpha 2, smooth muscle)
- GDI2 (GDP dissociation inhibitor 2)
- RPL31 (ribosomal protein L31)
- HNRNPF (heterogeneous nuclear ribonucleoprotein F)
- MCM3 (minichromosome maintenance complex component 3)
- GRB2 (growth factor receptor bound protein 2)
- MMP1 (matrix metallopeptidase 1)
- HNRNPU (heterogeneous nuclear ribonucleoprotein U)
- BTK (Bruton tyrosine kinase)
- FSHR (follicle stimulating hormone receptor)
- HRAS (HRas proto-oncogene, GTPase)
- RPL15 (ribosomal protein L15)
- RPL23 (ribosomal protein L23)
- FUS (FUS DNA/RNA binding protein)
- KHSRP (KH-type splicing regulatory protein)
- MYC (MYC proto-oncogene, bHLH transcription factor)
